deactivation of mitotic spindle assembly checkpoint
Candida albicans SC5314, Gene Ontology annotations

A positive regulation of the mitotic metaphase/anaphase transition that results from deactivation of the mitotic spindle assembly checkpoint.

Identifier: GO:1902426
Synonyms: mitotic spindle assembly checkpoint silencing; mitotic spindle assembly deactivation
Parent terms: is a negative regulation of mitotic spindle assembly checkpoint signaling
Aspect: biological process
Evidence codes: IEA electronic annotation

Genes annotated directly (3):
- RTS1 (protein phosphatase 2A regulatory subunit): acts upstream of or within, IEA
- GLC7 (type 1 serine/threonine-protein phosphatase catalytic subunit): acts upstream of or within, IEA
- CAALFM_C600260WA (ubiquitin-conjugating protein): acts upstream of or within, IEA
